Organism: Arabidopsis thaliana
Source: Gene Ontology annotations
Aspect: molecular function
Evidence codes: IDA direct assay; IEA electronic annotation

Genes annotated directly (1):
- PSBO1 (PS II oxygen-evolving complex 1): enables, IDA PMID:7948862; IEA

Genes annotated directly: enables, IEA (4):
- AT4G37230 (Photosystem II manganese-stabilising protein (PsbO) family)
- psbA (photosystem II protein D1)
- psbD (photosystem II protein D2)
- PSBO2 (photosystem II subunit O-2)

GO term: oxygen evolving activity
Catalysis of the reaction: 2 a plastoquinone + 4 hnu + 2 H2O = 2 a plastoquinol + O2. The evolution of oxygen from oxidizing water is carried out by the oxygen evolving complex in photosystem II of plants.
Identifier: GO:0010242
Synonyms: photosynthetic water oxidation
Parent terms: is a oxidoreductase activity, acting on diphenols and related substances as donors, oxygen as acceptor
